Organism: Homo sapiens
Source: LncTarD

Positively regulated targets (15):
- APC (APC regulator of Wnt signaling pathway): Esophageal cancer, cell proliferation(+);cell migration(+);cell invasion(+);WNT signaling pathway(+); PMID 31423241
- BAX (BCL2 associated X, apoptosis regulator): Esophageal cancer, cell proliferation(+);cell migration(+);cell invasion(+);WNT signaling pathway(+); PMID 31423241
- CCN4 (cellular communication network factor 4): Esophagus squamous cell carcinoma, transcriptional regulation, prognosis;cell proliferation(+);cell invasion(+); PMID 34057837
- IGF2BP2 (insulin like growth factor 2 mRNA binding protein 2): Esophagus squamous cell carcinoma, ceRNA(miR-200b), cancer progression(+); PMID 34386421
- miR-17-5p: Colon cancer, cell growth(+);cell metastasis(+);chromosomal instability(+); PMID 23796952
- miR-20a-5p: Colon cancer, cell growth(+);cell metastasis(+);chromosomal instability(+); PMID 23796952
- NDRG1 (N-myc downstream regulated 1): Hepatocellular carcinoma, histone modification, cell proliferation(+);cell metastasis(+); PMID 30922920
- NOTCH2 (notch receptor 2): Triple-negative breast cancer, ceRNA(miR-205), cell stemness(+);tumorigenesis(+); PMID 31904506
- p70S6K1: Esophageal cancer, radiosensitivity(-);p53 signaling pathway(-);apoptosis process(-); PMID 31789385
- POU5F1B (POU class 5 homeobox 1B): Triple-negative breast cancer, cell stemness(+);tumorigenesis(+); PMID 31904506
- SMAD2 (SMAD family member 2): Breast cancer, TGF-beta signaling pathway(+);cell growth(+);cell metastasis(+); PMID 28272713
- SMN1 (survival of motor neuron 1, telomeric): Breast cancer, TGF-beta signaling pathway(+);cell growth(+);cell metastasis(+); PMID 28272713
- TGFB1 (transforming growth factor beta 1): Breast cancer, TGF-beta signaling pathway(+);cell growth(+);cell metastasis(+); PMID 28272713
- VEGFA (vascular endothelial growth factor A): Malignant glioma, ceRNA(miR-424), angiogenesis(+);cell proliferation(+);apoptosis process(-); PMID 32236863
- ZBTB7A (zinc finger and BTB domain containing 7A): Non-small cell lung cancer, cell viability(+);cell invasion(+); PMID 28088736

Negatively regulated targets (9):
- TP53 (tumor protein p53): Esophageal cancer, radiosensitivity(-);p53 signaling pathway(-);apoptosis process(-); PMID 31789385
- MIR424 (microRNA 424): Epithelial ovarian cancer, sponge, cancer progression(+); PMID 28550684
- PCNA (proliferating cell nuclear antigen): Esophageal cancer, cell proliferation(+);cell migration(+);cell invasion(+);WNT signaling pathway(+); PMID 31423241
- MIR145 (microRNA 145): Colon cancer, maturation process, cell differentiation(+);cell proliferation(+); PMID 28964256; Esophageal cancer, radiosensitivity(-);p53 signaling pathway(-);apoptosis process(-); PMID 31789385
- CDKN1A (cyclin dependent kinase inhibitor 1A): Non-small cell lung cancer, cell viability(+);cell invasion(+); PMID 28088736
- CTNNB1 (catenin beta 1): Esophageal cancer, cell proliferation(+);cell migration(+);cell invasion(+);WNT signaling pathway(+); PMID 31423241
- CDKN2B (cyclin dependent kinase inhibitor 2B): Breast cancer, histone modification, cell proliferation(+); PMID 28531944
- MIR216B (microRNA 216b): Endometrial cancer, sponge, cell growth(+);cell metastasis(+); PMID 29036788
- Cyclin D1: Esophageal cancer, cell proliferation(+);cell migration(+);cell invasion(+);WNT signaling pathway(+); PMID 31423241

Targets reported both ways (1):
- MYC (MYC proto-oncogene, bHLH transcription factor): Colon cancer, cell growth(+);cell metastasis(+);chromosomal instability(+); Esophageal cancer, cell proliferation(+);cell migration(+);cell invasion(+);WNT signaling pathway(+); PMID 23796952, 31423241

Targets, other relation (1):
- EZH2 (enhancer of zeste 2 polycomb repressive complex 2 subunit): Breast cancer, interact with protein, cell proliferation(+); PMID 28531944

Regulator (lncRNA or gene): CCAT2 (colon cancer associated transcript 2)
